Organism: Homo sapiens
Source: Harmonizome dataset COMPARTMENTS Text-mining Protein Localization Evidence Scores
Set type: cellular component
Association: protein-cellular component associations from automated text-mining of biomedical literature
Measurement: association by text-mining

Genes (133):
CD5, CD19, CD79A, CD40, CD22, CD79B, CD38, CD40LG, CD72, BCR, CD4, IL4, LYN, MS4A1, PAX5, CCND1, THY1, IL7, IGHV5-51, CD8B2, CRNN, PRDM1, CMTM7, GLYR1, FCER2,
CD24, IGHV4-39, SYK, FCRL5, KLHL27, SLC22A16, CD27, STAP2, ADAMDEC1, CCDC112, PAX2, PTPRC, IL2, CR2, SPIC, AICDA, IGHV3-9, RAG2, C8G, IGLV7-43, CD34, IL5, NPB, PREB, TNFSF13B,
CD37, TFRC, TNFRSF13C, SPN, TREML1, BTK, CD69, CD70, PPARGC1B, TNP1, CDR1, CCND2, DNTT, BLK, TGFB1, IL1A, CD180, ZFP36L1, IGH, ITGAL, LATS1, SELL, FYN, KRTAP1-3, GPR176,
CR1, IRF4, CD58, LYZ, TRAC, FASLG, CD93, FGR, CXCL9, REL, ITGAM, FCGR2B, B2M, KRTAP1-1, CD6, BCL6, KRT84, SLA, SPIB, ICAM1, PHAX, XBP1, CD74, HIVEP3, HCLS1,
BACH2, CD81, IL13, CCNG2, POU2AF1, HLA-DRB1, OAT, CD1E, LCK, BET1, CSF2, XRCC6, PGM3, DUSP5, SELENBP1, ITGAX, TMPO, B3GAT1, SLC35B2, CD1D, FUT4, CD8A, NFKBIB, BCL2L1, TCL1A,
POLM, EGR1, HOPX, CCNG1, DCXR, SIGLEC10, UNK, IGBP1

Set: igm b cell receptor complex
An IgM immunoglobulin complex that is present in the plasma membrane of B cells and is composed of two identical immunoglobulin heavy chains of the IgM isotype and two identical immunoglobulin light chains and a signaling subunit, a heterodimer of the Ig-alpha and Ig-beta proteins. (Gene Ontology, GO_0071755)
